myxoid chondrosarcoma
Homo sapiens, Harmonizome dataset DISEASES Text-mining Gene-Disease Association Evidence Scores

Set type: disease
Association: gene-disease associations from automated text-mining of biomedical literature
Measurement: association by text-mining

Genes (68):
EWSR1, NR4A3, TAF15, TCF12, TFG, CREB3L2, ZFTA, ENO2, FUS, NPM3, MTAP, SYP, MRTFB, DNER, DDIT3, SIX3, S100P, FLI1, TSN, PLAGL1, SMARCB1, OGA, TGFBR3, CHGA, NKX2-2,
KRT6A, NDRG2, CLCN3, PLAG1, HBA1, ETV1, KITLG, HBA2, KRT8, NR4A1, CD34, NAPSA, GFAP, SS18, PIN1, CD99, ASS1, PPARGC1A, FGF8, TOP2A, PAX7, B3GAT1, NEFH, MFGE8, E2F3,
CREB1, TBP, CD68, NCAM1, ACTA1, SOX10, CHEK2, LGALS4, F8, CALD1, CDKN2A, NR0B1, MYH11, WT1, AGO2, PAX3, DKK1, GPC3
